Organism: Bos taurus
Source: Gene Ontology annotations
Aspect: biological process
Evidence codes: IEA electronic annotation; ISS sequence or structural similarity

Genes annotated directly (4):
- F11R (F11 receptor): involved in, IEA
- PROC (protein C, inactivator of coagulation factors Va and VIIIa): involved in, ISS
- S1PR2 (sphingosine-1-phosphate receptor 2): involved in, IEA
- CDH5 (cadherin 5): involved in, IEA

GO term: positive regulation of establishment of endothelial barrier
Any process that activates or increases the frequency, rate or extent of establishment of endothelial barrier.
Identifier: GO:1903142
Synonyms: up regulation of establishment of endothelial barrier; up-regulation of establishment of endothelial barrier; upregulation of establishment of endothelial barrier
Parent terms: is a positive regulation of endothelial cell development; is a regulation of establishment of endothelial barrier
Regulates: positively regulates establishment of endothelial barrier
